Parietal Lobe
Homo sapiens, Harmonizome dataset dbGAP Gene-Trait Associations

The upper central lobe of the cerebral hemisphere, separated from the temporal lobe below by the lateral sulcus, but continuous at the posterior end of that sulcus, and separated from the frontal lobe by the central sulcus. Behind, it is continuous with the occipital lobe on the lateral surface, but separated from it by the parietooccipital sulcus on the medial surface. (BRENDA Tissue and Enzyme Source Ontology, BTO_0001001)

Set type: trait
Association: gene-trait associations curated from genetic association studies
Measurement: genetic association by data aggregation from genome-wide association and other genetic association studies

Genes (4):
- DNAH11 (dynein axonemal heavy chain 11)
- ERICH3 (glutamate rich 3)
- CSMD1 (CUB and Sushi multiple domains 1)
- TRPM3 (transient receptor potential cation channel subfamily M member 3)
